# slow progression

Organism: Homo sapiens
Source: Harmonizome dataset HPO Gene-Disease Associations
Set type: phenotype
Association: gene-phenotype associations by mapping disease genes to disease phenotypes
Measurement: association by data aggregation

Genes (98):
- ABHD12 (abhydrolase domain containing 12, lysophospholipase)
- AFG3L2 (AFG3 like matrix AAA peptidase subunit 2)
- ALS2 (alsin Rho guanine nucleotide exchange factor ALS2)
- AP4B1 (adaptor related protein complex 4 subunit beta 1)
- AR (androgen receptor)
- ATP6AP2 (ATPase H+ transporting accessory protein 2)
- ATP7A (ATPase copper transporting alpha)
- B4GALNT1 (beta-1,4-N-acetyl-galactosaminyltransferase 1)
- BSCL2 (BSCL2 lipid droplet biogenesis associated, seipin)
- C19orf12 (chromosome 19 open reading frame 12)
- CFL2 (cofilin 2)
- CHKB (choline kinase beta)
- CLCN5 (Cl-/H+ antiporter 5)
- CLN8 (CLN8 transmembrane ER and ERGIC protein)
- COL6A1 (collagen type VI alpha 1 chain)
- COL6A2 (collagen type VI alpha 2 chain)
- COL6A3 (collagen type VI alpha 3 chain)
- CRYAB (crystallin alpha B)
- DARS2 (aspartyl-tRNA synthetase 2, mitochondrial)
- DCTN1 (dynactin subunit 1)
- DDHD1 (DDHD domain containing 1)
- DNA2 (DNA replication helicase/nuclease 2)
- DNAJB2 (DnaJ heat shock protein family (Hsp40) member B2)
- DNAJB6 (DnaJ heat shock protein family (Hsp40) member B6)
- DNM2 (dynamin 2)
- DPAGT1 (dolichyl-phosphate N-acetylglucosaminephosphotransferase 1)
- DYNC1H1 (dynein cytoplasmic 1 heavy chain 1)
- DYSF (dysferlin)
- EEF2 (eukaryotic translation elongation factor 2)
- EMD (emerin)
- ERLIN2 (ER lipid raft associated 2)
- FBXO38 (F-box protein 38)
- FBXO7 (F-box protein 7)
- FGF14 (fibroblast growth factor 14)
- FLNC (filamin C)
- FLVCR1 (FLVCR choline and heme transporter 1)
- FN1 (fibronectin 1)
- FZD4 (frizzled class receptor 4)
- GAN (gigaxonin)
- GARS1 (glycyl-tRNA synthetase 1)
- GBA2 (glucosylceramidase beta 2)
- GBE1 (1,4-alpha-glucan branching enzyme 1)
- GJB1 (gap junction protein beta 1)
- GNB4 (G protein subunit beta 4)
- GRM1 (glutamate metabotropic receptor 1)
- HEPACAM (hepatic and glial cell adhesion molecule)
- HNRNPDL (heterogeneous nuclear ribonucleoprotein D like)
- HSPB1 (heat shock protein family B (small) member 1)
- HSPB3 (heat shock protein family B (small) member 3)
- ITPR1 (inositol 1,4,5-trisphosphate receptor type 1)
- KBTBD13 (kelch repeat and BTB domain containing 13)
- KCNC3 (potassium voltage-gated channel subfamily C member 3)
- KCND3 (potassium voltage-gated channel subfamily D member 3)
- KIF1A (kinesin family member 1A)
- KIF1B (kinesin family member 1B)
- LMNA (lamin A/C)
- LRRK2 (leucine rich repeat kinase 2)
- LRSAM1 (leucine rich repeat and sterile alpha motif containing 1)
- MECP2 (methyl-CpG binding protein 2)
- MFN2 (mitofusin 2)
- MPZ (myelin protein zero)
- MTPAP (mitochondrial poly(A) polymerase)
- MYH7 (myosin heavy chain 7)
- MYOT (myotilin)
- NOL3 (nucleolar protein 3)
- PANK2 (pantothenate kinase 2)
- PARK7 (Parkinsonism associated deglycase)
- PDE8B (phosphodiesterase 8B)
- PDK3 (pyruvate dehydrogenase kinase 3)
- PDYN (prodynorphin)
- PINK1 (PTEN induced kinase 1)
- PLP1 (proteolipid protein 1)
- PMP22 (peripheral myelin protein 22)
- PNPLA2 (patatin like domain 2, triacylglycerol lipase)
- POMT1 (protein O-mannosyltransferase 1)
- PRKCG (protein kinase C gamma)
- PRX (periaxin)
- REEP2 (receptor accessory protein 2)
- RNASET2 (ribonuclease T2)
- RYR1 (ryanodine receptor 1)
- SETX (senataxin)
- SIGMAR1 (sigma receptor chaperone 1)
- SLC25A4 (solute carrier family 25 member 4)
- SLC34A2 (solute carrier family 34 member 2)
- SLC5A7 (solute carrier family 5 member 7)
- SMN1 (survival of motor neuron 1, telomeric)
- SPTBN2 (spectrin beta, non-erythrocytic 2)
- STIM1 (stromal interaction molecule 1)
- SYT14 (synaptotagmin 14)
- TEAD1 (TEA domain transcription factor 1)
- TFG (trafficking from ER to golgi regulator)
- TGM6 (transglutaminase 6)
- TIA1 (TIA1 cytotoxic granule associated RNA binding protein)
- TMEM43 (transmembrane protein 43)
- TPP1 (tripeptidyl peptidase 1)
- TRIM32 (tripartite motif containing 32)
- TTN (titin)
- WNK1 (WNK lysine deficient protein kinase 1)

Link: http://compbio.charite.de/hpoweb/showterm?id=HP:0003677
